Gene set: WDR19
Species: Homo sapiens
Database: Harmonizome dataset Pathway Commons Protein-Protein Interactions
Description: WD repeat domain 19. This gene encodes a member of the WD repeat protein family. WD repeats are minimally conserved regions of approximately 40 amino acids typically bracketed by gly-his and trp-asp (GH-WD), which may facilitate formation of heterotrimeric or multiprotein complexes. Members of this family are involved in a variety of cellular processes, including cell cycle progression, signal transduction, apoptosis, and gene regulation. This protein contains six WD repeats, a clathrin heavy-chain repeat, and three transmembrane domains. This gene is conserved from C. elegans to human. It may participate in androgen-regulated signaling mechanisms or in the vesicular trafficking of androgen-regulated secretory processes. Alternatively spliced transcript variants encoding distinct isoforms have been reported but the full-length nature of one of these variants has not been defined. [provided by RefSeq, Jul 2008] (NCBI Entrez Gene Database, 57728)
Link: http://www.ncbi.nlm.nih.gov/gene/57728
Set type: interacting protein
Association: protein-protein associations from low-throughput or high-throughput protein-protein interaction data
Measurement: association by data aggregation

Genes (15):
- AKAP5 (A-kinase anchoring protein 5)
- HCN1 (hyperpolarization activated cyclic nucleotide gated potassium channel 1)
- HCN2 (hyperpolarization activated cyclic nucleotide gated potassium and sodium channel 2)
- HNF4A (hepatocyte nuclear factor 4 alpha)
- UBC (ubiquitin C)
- NRF1 (nuclear respiratory factor 1)
- PRKAR2B (protein kinase cAMP-dependent type II regulatory subunit beta)
- PRKAR1A (protein kinase cAMP-dependent type I regulatory subunit alpha)
- RAPGEF4 (Rap guanine nucleotide exchange factor 4)
- HCN4 (hyperpolarization activated cyclic nucleotide gated potassium channel 4)
- PRKAR2A (protein kinase cAMP-dependent type II regulatory subunit alpha)
- RAPGEF3 (Rap guanine nucleotide exchange factor 3)
- PRKAR1B (protein kinase cAMP-dependent type I regulatory subunit beta)
- HCN3 (hyperpolarization activated cyclic nucleotide gated potassium channel 3)
- IQGAP1 (IQ motif containing GTPase activating protein 1)
